Phenotype: larval MP1 neuron
Species: Drosophila melanogaster
Database: FlyBase phenotype annotations (phenotypic class, or the anatomical structure affected)
Description: Interneuron residing slightly anterior and ventral to the posterior commissure in the corner formed by the connectives and the posterior commissure (Bossing and Technau, 1994). Its ipsilateral projection bifurcates in an anterior and posterior branch (which spans up to three neuromeres) that run within the medial sector of the connective. It is a peptidergic neurosecretory cell (Manning et al., 2012).
Identifier: FBbt:00001599
Synonyms: midline precursor 1 cell
Parent terms: is a mesectodermal derivative; is a larval neurosecretory neuron; is a larval interneuron; is a primary interneuron; is a larval peptidergic neuron; is a larval medial midline neuron

Genes whose perturbation gives this phenotype (14):
- jing (jing): jing<3> PMID:12015288
- robo1 (roundabout 1): robo1<1> PMID:10751187
- Fas2 (Fasciclin 2): Fas2<EB112> PMID:7946345; Fas2<eB78> (embryonic stage) PMID:1913818; Fas2<EB112> (embryonic stage) PMID:1913818; 1 more
- rho (rhomboid): rho<PΔ38> PMID:8068547
- Wnt5 (Wnt oncogene analog 5): Wnt5<400> PMID:21117153
- nrm (neuromusculin): nrm<165> PMID:28306121
- fand (fandango): fand<05488> PMID:9636088
- S (Star): S<1> PMID:8068547
- sli (slit): sli<2> PMID:8068547; sli<2> PMID:1997208; sli<2> PMID:10226006
- N (Notch): N<55e11> (embryonic stage 16, increased number) PMID:22046261
- sim (single-minded): sim<5> PMID:8068547; sim<2> PMID:1997208
- arm (armadillo): arm<4> PMID:9635189
- CadN (Cadherin-N): CadN<M19> PMID:21117153; CadN<M19> PMID:9247265
- dock (dreadlocks): dock<04723> PMID:14527437
